Gene set: positive regulation of CREB transcription factor activity
Species: Homo sapiens
Database: Harmonizome dataset GO Biological Process Annotations 2023
Description: Any process that activates or increases the frequency, rate or extent of activity of the transcription factor CREB. (Gene Ontology, GO_0032793)
Link: http://amigo.geneontology.org/amigo/term/GO_0032793
Set type: biological process
Association: gene-biological process associations from curated gene annotations
Measurement: association by literature curation

Genes (19):
ADCY1, ADCY8, CAMK1D, CD200, CRTC1, CRTC2, CRTC3, EPHA5, LPAR5, LRP8, OPRD1, PRKD1, PRKD2, RELN, RPS6KA4, RPS6KA5, SYT14P1, TSSK6, VEGFA
